Organism: Mus musculus
Source: MSigDB 2026.2.Mm, GO biological process

Members (17):
- Cripto (cripto, EGF-CFC family member)
- Cited2 (Cbp/p300-interacting transactivator, with Glu/Asp-rich carboxy-terminal domain, 2)
- Smad3 (SMAD family member 3)
- Zic2 (zinc finger protein of the cerebellum 2)
- Cer1 (cerberus 1, DAN family BMP antagonist)
- Tgif1 (TGFB-induced factor homeobox 1)
- Dand5 (DAN domain family member 5, BMP antagonist)
- Nodal (nodal growth differentiation factor)
- Acvr1b (activin A receptor, type 1B)
- Nog (noggin)
- Cfc1 (cryptic, EGF-CFC family member 1)
- Acvr1c (activin A receptor, type IC)
- Tgif2 (TGFB-induced factor homeobox 2)
- Dact2 (dishevelled-binding antagonist of beta-catenin 2)
- Lefty1 (left right determination factor 1)
- Smad2 (SMAD family member 2)
- Dmrt1 (doublesex and mab-3 related transcription factor 1)

Gene set: GOBP_NODAL_SIGNALING_PATHWAY
nodal signaling pathway
Exact source: GO:0038092
